# pyrimidine deoxyribonucleotide binding

Organism: Escherichia coli K-12
Source: Gene Ontology annotations
Aspect: molecular function
Evidence codes: IDA direct assay

Binding to a pyrimidine deoxyribonucleotide, any compound consisting of a pyrimidine deoxyribonucleoside that is esterified with (ortho)phosphate or an oligophosphate at any hydroxyl group on the deoxyribose moiety.

Genes annotated directly (1):
- nrdD (anaerobic ribonucleoside-triphosphate reductase): enables, IDA PMID:7929317

Identifier: GO:0032556
Parent terms: is a pyrimidine nucleotide binding; is a carbohydrate derivative binding
